Organism: Mus musculus
Source: Rat Genome Database disease ontology annotations
Evidence codes: IMP mutant phenotype; ISO sequence orthology

Genes annotated directly (54):
- Mfn2 (mitofusin 2): ISO from ClinVar PMID:28492532
- Msh6 (mutS homolog 6): ISO from ClinVar PMID:25741868
- Col4a1 (collagen, type IV, alpha 1): ISO from ClinVar PMID:17078022
- Acta2 (actin alpha 2, smooth muscle, aorta): ISO from ClinVar PMID:25741868
- Mylk (myosin, light polypeptide kinase): ISO from ClinVar PMID:25741868
- Lzts1 (leucine zipper, putative tumor suppressor 1): ISO from ClinVar PMID:28492532
- Pepd (peptidase D): ISO from ClinVar PMID:12384772
- Dsp (desmoplakin): ISO from ClinVar PMID:25741868
- Zap70 (zeta-chain (TCR) associated protein kinase): ISO from ClinVar PMID:25741868
- Ltbp2 (latent transforming growth factor beta binding protein 2): ISO from ClinVar PMID:28492532
- Acvrl1 (activin A receptor, type II-like 1): ISO from ClinVar PMID:10767348
- Rpgrip1l (Rpgrip1-like): ISO from ClinVar PMID:28492532
- Ankrd26 (ankyrin repeat domain 26): ISO from ClinVar PMID:28492532
- Ikzf1 (IKAROS family zinc finger 1): ISO from ClinVar PMID:25741868
- Elmo2 (engulfment and cell motility 2): ISO from ClinVar PMID:25741868
- Vwf (Von Willebrand factor): ISO from ClinVar PMID:10777573
- Mecp2 (methyl CpG binding protein 2): ISO from ClinVar PMID:28186668
- Tspear (thrombospondin type laminin G domain and EAR repeats): ISO from ClinVar PMID:22678063
- Slc39a13 (solute carrier family 39 (metal ion transporter), member 13): ISO from ClinVar PMID:28492532
- Col1a2 (collagen, type I, alpha 2): ISO from ClinVar PMID:12362985
- Spop (speckle-type BTB/POZ protein): ISO from ClinVar PMID:25741868
- Ephb4 (Eph receptor B4): ISO from ClinVar PMID:25741868
- Col2a1 (collagen, type II, alpha 1): ISO from ClinVar PMID:28492532
- Chek2 (checkpoint kinase 2): ISO from ClinVar PMID:10617473
- Col12a1 (collagen, type XII, alpha 1): ISO from ClinVar PMID:28492532
- Eng (endoglin): IMP PMID:10562296; ISO from ClinVar PMID:25741868
- Rfxank (regulatory factor X-associated ankyrin-containing protein): ISO from ClinVar PMID:28492532
- Cdc42 (cell division cycle 42): ISO from ClinVar PMID:25741868
- Smarca5 (SNF2 related chromatin remodeling ATPase 5): ISO from ClinVar PMID:25741868
- mt-Tp (tRNA proline, mitochondrial): ISO from ClinVar PMID:31965079
- F10 (coagulation factor X): ISO from ClinVar PMID:25741868
- Tsc2 (TSC complex subunit 2): ISO from ClinVar PMID:25741868
- Wdr45 (WD repeat domain 45): ISO from ClinVar PMID:23176820
- Mrtfa (myocardin related transcription factor A): ISO from ClinVar PMID:28492532
- Gstt1 (glutathione S-transferase, theta 1): susceptibility, ISO PMID:18066575
- Prkar1a (protein kinase, cAMP dependent regulatory, type I, alpha): ISO from ClinVar PMID:25741868
- Pik3ca (phosphatidylinositol-4,5-bisphosphate 3-kinase catalytic subunit alpha): ISO from ClinVar PMID:18829572
- F8 (coagulation factor VIII): ISO from ClinVar PMID:1908096
- Dnah11 (dynein, axonemal, heavy chain 11): ISO from ClinVar PMID:25741868
- Gars1 (glycyl-tRNA synthetase 1): ISO from ClinVar PMID:28492532
- Scn4a (sodium channel, voltage-gated, type IV, alpha): ISO from ClinVar PMID:1310898
- Npr2 (natriuretic peptide receptor 2): ISO from ClinVar PMID:28492532
- Wdr19 (WD repeat domain 19): ISO from ClinVar PMID:23683095
- Fli1 (Fli1 proto-oncogene, ETS transcription factor): ISO from ClinVar PMID:25741868
- Scn10a (sodium channel, voltage-gated, type X, alpha): ISO from ClinVar PMID:28492532
- Tnfrsf1a (tumor necrosis factor receptor superfamily, member 1a): ISO from ClinVar PMID:28492532
- Ap3d1 (adaptor-related protein complex 3, delta 1 subunit): ISO from ClinVar PMID:28492532
- Siae (sialic acid acetylesterase): ISO from ClinVar PMID:17576681
- Braf (B-Raf proto-oncogene, serine/threonine kinase): ISO from ClinVar PMID:17704260
- Itga2b (integrin alpha 2b): ISO from ClinVar PMID:19691478
- Gaa (glucosidase, alpha, acid): ISO from ClinVar PMID:18414213
- Trpv4 (transient receptor potential cation channel, subfamily V, member 4): ISO from ClinVar PMID:28492532
- Hbb-b1 (hemoglobin, beta adult major chain): ISO from ClinVar PMID:15181845
- Slc2a1 (solute carrier family 2 (facilitated glucose transporter), member 1): ISO from ClinVar PMID:25741868

Genes annotated directly: ISO from ClinVar (8):
Ash1l, Ddx3x, Hnrnpu, Ints1, Nbeal2, Nprl3, Oxa1l, Syngap1

Disease: Epistaxis
Bleeding from the nose.
Identifier: DOID:9008421
Synonyms: Nasal Bleeding; Nasal Bleedings; Nose Bleed; Nosebleed; Nose Bleeds
Parent terms: is a nose disease; is a Hemorrhage
